Organism: Homo sapiens
Source: Harmonizome dataset GO Biological Process Annotations 2023
Set type: biological process
Association: gene-biological process associations from curated gene annotations
Measurement: association by literature curation

Genes (11):
ABHD10 ABHD17A ABHD17B ABHD17C APOE CTSD LYPLA1 LYPLA2 LYPLAL1 NOTUM PPT1

Gene set: lipoprotein catabolic process
The chemical reactions and pathways resulting in the breakdown of any conjugated, water-soluble protein in which the nonprotein group consists of a lipid or lipids. (Gene Ontology, GO_0042159)
Link: http://amigo.geneontology.org/amigo/term/GO_0042159
